Organism: Bos taurus
Source: Gene Ontology annotations
Aspect: molecular function
Evidence codes: IBA biological aspect of ancestor; IEA electronic annotation

Genes annotated directly (1):
- NAT10 (N-acetyltransferase 10): enables, IBA; IEA

GO term: tRNA cytidine N4-acetyltransferase activity
Catalysis of the reaction: a cytidine in tRNA + acetyl-CoA + ATP + H2O = ADP + an N4-acetylcytidine in tRNA + CoA + H+ + phosphate.
Identifier: GO:0051392
Synonyms: tRNA N4-acetyltransferase activity
Parent terms: is a N-acetyltransferase activity; is a catalytic activity, acting on a tRNA
